GO term: sterol 12-alpha-hydroxylase activity
Species: Macaca mulatta
Database: Gene Ontology annotations
Description: Catalysis of the reaction: a steroid + reduced [NADPH--hemoprotein reductase] + O2 = a 12-alpha-hydroxysteroid + oxidized [NADPH--hemoprotein reductase]- H2O +H+.
Identifier: GO:0008397
Parent terms: is a steroid hydroxylase activity; is a oxidoreductase activity, acting on paired donors, with incorporation or reduction of molecular oxygen, reduced flavin or flavoprotein as one donor, and incorporation of one atom of oxygen
Aspect: molecular function
Evidence codes: IBA biological aspect of ancestor; IEA electronic annotation

Genes annotated directly (1):
- CYP8B1 (cytochrome P450 family 8 subfamily B member 1): enables, IBA; IEA
